negative regulation of autophagosome assembly
Xenopus tropicalis, Gene Ontology annotations

Any process that stops, prevents or reduces the frequency, rate or extent of autophagosome assembly.

Identifier: GO:1902902
Synonyms: down regulation of autophagic vacuole assembly; down regulation of autophagosome biosynthesis; down regulation of autophagosome formation; down-regulation of autophagic vacuole assembly; down-regulation of autophagosome biosynthesis; down-regulation of autophagosome formation
Parent terms: is a negative regulation of macroautophagy; is a negative regulation of organelle assembly; is a regulation of autophagosome assembly
Regulates: negatively regulates autophagosome assembly
Aspect: biological process
Evidence codes: IBA biological aspect of ancestor; ISS sequence or structural similarity

Genes annotated directly (3):
- mtm1 (myotubularin 1): involved in, IBA
- phf23 (PHD finger protein 23): involved in, IBA
- tmem39a (transmembrane protein 39A): acts upstream of or within, ISS | involved in, IBA
